GO term: L-methionine cycle
Species: Candida albicans SC5314
Database: Gene Ontology annotations
Description: A cyclic series of interconversions involving S-adenosyl-L-homocysteine, L-homocysteine, L-methionine and S-adenosyl-L-methionine (SAM). Couples utilization of the methyl group of SAM with recycling of the homocysteinyl group and regeneration of L-methionine.
Identifier: GO:0033353
Synonyms: activated methyl cycle; S-adenosylmethionine cycle; SAM cycle
Parent terms: is a L-methionine metabolic process; is a modified amino acid metabolic process; is a purine ribonucleoside metabolic process; is a S-adenosylmethionine metabolic process; is a homocysteine metabolic process
Aspect: biological process
Evidence codes: IBA biological aspect of ancestor

Genes annotated directly: involved in, IBA (5):
SAH1, CAALFM_C201160WA, MEU1, CAALFM_C502820CA, CAALFM_C201860CA
